# cytosol (GO:0005829) (part 1 of 2)

Organism: Homo sapiens
Source: miEAA, GO Annotations indirect mature

microRNAs (2555):
hsa-let-7a-2-3p, hsa-let-7a-3p, hsa-let-7a-5p, hsa-let-7b-3p, hsa-let-7b-5p, hsa-let-7c-3p, hsa-let-7c-5p, hsa-let-7d-3p, hsa-let-7d-5p, hsa-let-7e-3p, hsa-let-7e-5p, hsa-let-7f-1-3p, hsa-let-7f-2-3p, hsa-let-7f-5p, hsa-let-7g-3p, hsa-let-7g-5p, hsa-let-7i-3p, hsa-let-7i-5p, hsa-miR-1-3p, hsa-miR-1-5p, hsa-miR-100-3p, hsa-miR-100-5p, hsa-miR-101-3p, hsa-miR-101-5p, hsa-miR-103a-2-5p,
hsa-miR-103a-3p, hsa-miR-103b, hsa-miR-105-5p, hsa-miR-106a-3p, hsa-miR-106a-5p, hsa-miR-106b-3p, hsa-miR-106b-5p, hsa-miR-107, hsa-miR-10a-3p, hsa-miR-10a-5p, hsa-miR-10b-3p, hsa-miR-10b-5p, hsa-miR-1178-3p, hsa-miR-1178-5p, hsa-miR-1179, hsa-miR-1180-3p, hsa-miR-1180-5p, hsa-miR-1181, hsa-miR-1182, hsa-miR-1183, hsa-miR-1184, hsa-miR-1185-1-3p, hsa-miR-1185-2-3p, hsa-miR-1185-5p, hsa-miR-1193,
hsa-miR-1197, hsa-miR-1199-3p, hsa-miR-1199-5p, hsa-miR-1200, hsa-miR-1202, hsa-miR-1203, hsa-miR-1204, hsa-miR-1205, hsa-miR-1206, hsa-miR-1207-3p, hsa-miR-1207-5p, hsa-miR-1208, hsa-miR-122-3p, hsa-miR-122-5p, hsa-miR-1224-3p, hsa-miR-1224-5p, hsa-miR-1225-3p, hsa-miR-1225-5p, hsa-miR-1226-3p, hsa-miR-1226-5p, hsa-miR-1227-3p, hsa-miR-1227-5p, hsa-miR-1228-3p, hsa-miR-1228-5p, hsa-miR-1229-3p,
hsa-miR-1229-5p, hsa-miR-122b-3p, hsa-miR-122b-5p, hsa-miR-1231, hsa-miR-1233-3p, hsa-miR-1233-5p, hsa-miR-1234-3p, hsa-miR-1236-3p, hsa-miR-1236-5p, hsa-miR-1237-3p, hsa-miR-1237-5p, hsa-miR-1238-3p, hsa-miR-1238-5p, hsa-miR-124-3p, hsa-miR-124-5p, hsa-miR-1243, hsa-miR-1244, hsa-miR-1245a, hsa-miR-1245b-3p, hsa-miR-1245b-5p, hsa-miR-1246, hsa-miR-1247-3p, hsa-miR-1247-5p, hsa-miR-1248, hsa-miR-1249-3p,
hsa-miR-1249-5p, hsa-miR-1250-3p, hsa-miR-1250-5p, hsa-miR-1251-3p, hsa-miR-1251-5p, hsa-miR-1252-3p, hsa-miR-1252-5p, hsa-miR-1253, hsa-miR-1255a, hsa-miR-1255b-2-3p, hsa-miR-1255b-5p, hsa-miR-1256, hsa-miR-1257, hsa-miR-1258, hsa-miR-125a-3p, hsa-miR-125a-5p, hsa-miR-125b-1-3p, hsa-miR-125b-2-3p, hsa-miR-125b-5p, hsa-miR-126-3p, hsa-miR-126-5p, hsa-miR-1260a, hsa-miR-1260b, hsa-miR-1261, hsa-miR-1262,
hsa-miR-1263, hsa-miR-1264, hsa-miR-1265, hsa-miR-1266-3p, hsa-miR-1266-5p, hsa-miR-1267, hsa-miR-1268a, hsa-miR-1268b, hsa-miR-1269a, hsa-miR-1269b, hsa-miR-127-3p, hsa-miR-127-5p, hsa-miR-1270, hsa-miR-1271-3p, hsa-miR-1271-5p, hsa-miR-1272, hsa-miR-1273c, hsa-miR-1273h-3p, hsa-miR-1273h-5p, hsa-miR-1275, hsa-miR-1276, hsa-miR-1277-3p, hsa-miR-1277-5p, hsa-miR-1278, hsa-miR-1279,
hsa-miR-128-1-5p, hsa-miR-128-2-5p, hsa-miR-128-3p, hsa-miR-1281, hsa-miR-1282, hsa-miR-1283, hsa-miR-1284, hsa-miR-1285-3p, hsa-miR-1285-5p, hsa-miR-1286, hsa-miR-1287-3p, hsa-miR-1287-5p, hsa-miR-1288-3p, hsa-miR-1288-5p, hsa-miR-1289, hsa-miR-129-1-3p, hsa-miR-129-2-3p, hsa-miR-129-5p, hsa-miR-1290, hsa-miR-1291, hsa-miR-1292-3p, hsa-miR-1292-5p, hsa-miR-1293, hsa-miR-1294, hsa-miR-1295a,
hsa-miR-1295b-3p, hsa-miR-1295b-5p, hsa-miR-1296-3p, hsa-miR-1296-5p, hsa-miR-1297, hsa-miR-1298-3p, hsa-miR-1298-5p, hsa-miR-1299, hsa-miR-1301-3p, hsa-miR-1301-5p, hsa-miR-1302, hsa-miR-1303, hsa-miR-1304-3p, hsa-miR-1304-5p, hsa-miR-1305, hsa-miR-1306-3p, hsa-miR-1306-5p, hsa-miR-1307-3p, hsa-miR-1307-5p, hsa-miR-130a-3p, hsa-miR-130a-5p, hsa-miR-130b-3p, hsa-miR-130b-5p, hsa-miR-132-3p, hsa-miR-132-5p,
hsa-miR-1321, hsa-miR-1322, hsa-miR-1323, hsa-miR-1324, hsa-miR-133a-3p, hsa-miR-133a-5p, hsa-miR-133b, hsa-miR-134-3p, hsa-miR-134-5p, hsa-miR-1343-3p, hsa-miR-1343-5p, hsa-miR-135a-3p, hsa-miR-135a-5p, hsa-miR-135b-3p, hsa-miR-135b-5p, hsa-miR-136-3p, hsa-miR-136-5p, hsa-miR-137-3p, hsa-miR-138-1-3p, hsa-miR-138-2-3p, hsa-miR-138-5p, hsa-miR-139-3p, hsa-miR-139-5p, hsa-miR-140-3p, hsa-miR-140-5p,
hsa-miR-141-3p, hsa-miR-141-5p, hsa-miR-142-3p, hsa-miR-142-5p, hsa-miR-143-3p, hsa-miR-143-5p, hsa-miR-144-3p, hsa-miR-144-5p, hsa-miR-145-3p, hsa-miR-145-5p, hsa-miR-1468-3p, hsa-miR-1468-5p, hsa-miR-1469, hsa-miR-146a-3p, hsa-miR-146a-5p, hsa-miR-146b-3p, hsa-miR-146b-5p, hsa-miR-1470, hsa-miR-1471, hsa-miR-147a, hsa-miR-147b-3p, hsa-miR-148a-3p, hsa-miR-148a-5p, hsa-miR-148b-3p, hsa-miR-148b-5p,
hsa-miR-149-3p, hsa-miR-149-5p, hsa-miR-150-3p, hsa-miR-150-5p, hsa-miR-151a-3p, hsa-miR-151a-5p, hsa-miR-151b, hsa-miR-152-3p, hsa-miR-152-5p, hsa-miR-153-3p, hsa-miR-153-5p, hsa-miR-1537-3p, hsa-miR-1537-5p, hsa-miR-1538, hsa-miR-1539, hsa-miR-154-3p, hsa-miR-154-5p, hsa-miR-155-3p, hsa-miR-155-5p, hsa-miR-1587, hsa-miR-15a-3p, hsa-miR-15a-5p, hsa-miR-15b-3p, hsa-miR-15b-5p, hsa-miR-16-1-3p,
hsa-miR-16-2-3p, hsa-miR-16-5p, hsa-miR-17-3p, hsa-miR-17-5p, hsa-miR-181a-2-3p, hsa-miR-181a-3p, hsa-miR-181a-5p, hsa-miR-181b-2-3p, hsa-miR-181b-3p, hsa-miR-181b-5p, hsa-miR-181c-3p, hsa-miR-181c-5p, hsa-miR-181d-3p, hsa-miR-181d-5p, hsa-miR-182-3p, hsa-miR-182-5p, hsa-miR-1825, hsa-miR-1827, hsa-miR-183-3p, hsa-miR-183-5p, hsa-miR-184, hsa-miR-185-3p, hsa-miR-185-5p, hsa-miR-186-3p, hsa-miR-186-5p,
hsa-miR-187-3p, hsa-miR-187-5p, hsa-miR-188-3p, hsa-miR-188-5p, hsa-miR-18a-3p, hsa-miR-18a-5p, hsa-miR-18b-3p, hsa-miR-18b-5p, hsa-miR-1908-3p, hsa-miR-1908-5p, hsa-miR-1909-3p, hsa-miR-1909-5p, hsa-miR-190a-3p, hsa-miR-190a-5p, hsa-miR-190b-5p, hsa-miR-191-3p, hsa-miR-191-5p, hsa-miR-1910-3p, hsa-miR-1910-5p, hsa-miR-1911-3p, hsa-miR-1911-5p, hsa-miR-1912-3p, hsa-miR-1913, hsa-miR-1914-3p, hsa-miR-1914-5p,
hsa-miR-1915-3p, hsa-miR-1915-5p, hsa-miR-192-3p, hsa-miR-192-5p, hsa-miR-193a-3p, hsa-miR-193a-5p, hsa-miR-193b-3p, hsa-miR-193b-5p, hsa-miR-194-3p, hsa-miR-194-5p, hsa-miR-195-3p, hsa-miR-195-5p, hsa-miR-196a-3p, hsa-miR-196a-5p, hsa-miR-196b-3p, hsa-miR-196b-5p, hsa-miR-197-3p, hsa-miR-197-5p, hsa-miR-1972, hsa-miR-1973, hsa-miR-1976, hsa-miR-198, hsa-miR-199a-3p, hsa-miR-199a-5p, hsa-miR-199b-3p,
hsa-miR-199b-5p, hsa-miR-19a-3p, hsa-miR-19a-5p, hsa-miR-19b-1-5p, hsa-miR-19b-2-5p, hsa-miR-19b-3p, hsa-miR-200a-3p, hsa-miR-200a-5p, hsa-miR-200b-3p, hsa-miR-200b-5p, hsa-miR-200c-3p, hsa-miR-200c-5p, hsa-miR-202-3p, hsa-miR-202-5p, hsa-miR-203a-3p, hsa-miR-203a-5p, hsa-miR-203b-3p, hsa-miR-203b-5p, hsa-miR-204-3p, hsa-miR-204-5p, hsa-miR-205-3p, hsa-miR-205-5p, hsa-miR-2052, hsa-miR-2053, hsa-miR-2054,
hsa-miR-206, hsa-miR-208a-3p, hsa-miR-208a-5p, hsa-miR-208b-3p, hsa-miR-208b-5p, hsa-miR-20a-3p, hsa-miR-20a-5p, hsa-miR-20b-3p, hsa-miR-20b-5p, hsa-miR-21-3p, hsa-miR-21-5p, hsa-miR-210-3p, hsa-miR-210-5p, hsa-miR-211-3p, hsa-miR-211-5p, hsa-miR-2110, hsa-miR-2113, hsa-miR-2114-3p, hsa-miR-2114-5p, hsa-miR-2115-3p, hsa-miR-2115-5p, hsa-miR-2116-3p, hsa-miR-2116-5p, hsa-miR-2117, hsa-miR-212-3p,
hsa-miR-212-5p, hsa-miR-214-3p, hsa-miR-214-5p, hsa-miR-215-3p, hsa-miR-215-5p, hsa-miR-216a-3p, hsa-miR-216a-5p, hsa-miR-216b-3p, hsa-miR-216b-5p, hsa-miR-217-5p, hsa-miR-218-1-3p, hsa-miR-218-2-3p, hsa-miR-218-5p, hsa-miR-219a-1-3p, hsa-miR-219a-2-3p, hsa-miR-219a-5p, hsa-miR-219b-3p, hsa-miR-219b-5p, hsa-miR-22-3p, hsa-miR-22-5p, hsa-miR-221-3p, hsa-miR-221-5p, hsa-miR-222-3p, hsa-miR-222-5p, hsa-miR-223-3p,
hsa-miR-223-5p, hsa-miR-224-3p, hsa-miR-224-5p, hsa-miR-2276-3p, hsa-miR-2276-5p, hsa-miR-2277-3p, hsa-miR-2277-5p, hsa-miR-2278, hsa-miR-2355-3p, hsa-miR-2355-5p, hsa-miR-2392, hsa-miR-23a-3p, hsa-miR-23a-5p, hsa-miR-23b-3p, hsa-miR-23b-5p, hsa-miR-23c, hsa-miR-24-1-5p, hsa-miR-24-2-5p, hsa-miR-24-3p, hsa-miR-2467-3p, hsa-miR-2467-5p, hsa-miR-25-3p, hsa-miR-25-5p, hsa-miR-2681-3p, hsa-miR-2681-5p,
hsa-miR-2682-3p, hsa-miR-2682-5p, hsa-miR-26a-1-3p, hsa-miR-26a-2-3p, hsa-miR-26a-5p, hsa-miR-26b-3p, hsa-miR-26b-5p, hsa-miR-27a-3p, hsa-miR-27a-5p, hsa-miR-27b-3p, hsa-miR-27b-5p, hsa-miR-28-3p, hsa-miR-28-5p, hsa-miR-2861, hsa-miR-2909, hsa-miR-296-3p, hsa-miR-296-5p, hsa-miR-297, hsa-miR-298, hsa-miR-299-3p, hsa-miR-299-5p, hsa-miR-29a-3p, hsa-miR-29a-5p, hsa-miR-29b-1-5p, hsa-miR-29b-2-5p,
hsa-miR-29b-3p, hsa-miR-29c-3p, hsa-miR-29c-5p, hsa-miR-300, hsa-miR-301a-3p, hsa-miR-301a-5p, hsa-miR-301b-3p, hsa-miR-301b-5p, hsa-miR-302a-3p, hsa-miR-302a-5p, hsa-miR-302b-3p, hsa-miR-302b-5p, hsa-miR-302c-3p, hsa-miR-302c-5p, hsa-miR-302d-3p, hsa-miR-302d-5p, hsa-miR-302e, hsa-miR-302f, hsa-miR-3064-3p, hsa-miR-3064-5p, hsa-miR-3065-3p, hsa-miR-3065-5p, hsa-miR-3074-3p, hsa-miR-3074-5p, hsa-miR-30a-3p,
hsa-miR-30a-5p, hsa-miR-30b-3p, hsa-miR-30b-5p, hsa-miR-30c-1-3p, hsa-miR-30c-2-3p, hsa-miR-30c-5p, hsa-miR-30d-3p, hsa-miR-30d-5p, hsa-miR-30e-3p, hsa-miR-30e-5p, hsa-miR-31-3p, hsa-miR-31-5p, hsa-miR-3115, hsa-miR-3116, hsa-miR-3117-3p, hsa-miR-3117-5p, hsa-miR-3118, hsa-miR-3119, hsa-miR-3120-3p, hsa-miR-3120-5p, hsa-miR-3121-3p, hsa-miR-3121-5p, hsa-miR-3122, hsa-miR-3123, hsa-miR-3124-3p,
hsa-miR-3124-5p, hsa-miR-3125, hsa-miR-3126-3p, hsa-miR-3126-5p, hsa-miR-3127-3p, hsa-miR-3127-5p, hsa-miR-3128, hsa-miR-3129-3p, hsa-miR-3129-5p, hsa-miR-3130-3p, hsa-miR-3130-5p, hsa-miR-3131, hsa-miR-3132, hsa-miR-3133, hsa-miR-3134, hsa-miR-3135a, hsa-miR-3135b, hsa-miR-3136-3p, hsa-miR-3136-5p, hsa-miR-3137, hsa-miR-3138, hsa-miR-3139, hsa-miR-3140-3p, hsa-miR-3140-5p, hsa-miR-3141,
hsa-miR-3142, hsa-miR-3143, hsa-miR-3144-3p, hsa-miR-3144-5p, hsa-miR-3145-3p, hsa-miR-3145-5p, hsa-miR-3146, hsa-miR-3147, hsa-miR-3148, hsa-miR-3149, hsa-miR-3150a-3p, hsa-miR-3150a-5p, hsa-miR-3150b-3p, hsa-miR-3150b-5p, hsa-miR-3151-3p, hsa-miR-3151-5p, hsa-miR-3152-3p, hsa-miR-3152-5p, hsa-miR-3153, hsa-miR-3154, hsa-miR-3155a, hsa-miR-3155b, hsa-miR-3156-3p, hsa-miR-3156-5p, hsa-miR-3157-3p,
hsa-miR-3157-5p, hsa-miR-3158-3p, hsa-miR-3158-5p, hsa-miR-3159, hsa-miR-3160-3p, hsa-miR-3160-5p, hsa-miR-3161, hsa-miR-3162-3p, hsa-miR-3162-5p, hsa-miR-3163, hsa-miR-3164, hsa-miR-3165, hsa-miR-3166, hsa-miR-3167, hsa-miR-3168, hsa-miR-3169, hsa-miR-3170, hsa-miR-3171, hsa-miR-3173-3p, hsa-miR-3173-5p, hsa-miR-3174, hsa-miR-3175, hsa-miR-3176, hsa-miR-3177-3p, hsa-miR-3177-5p,
hsa-miR-3178, hsa-miR-3179, hsa-miR-3180, hsa-miR-3180-3p, hsa-miR-3180-5p, hsa-miR-3181, hsa-miR-3182, hsa-miR-3183, hsa-miR-3184-3p, hsa-miR-3184-5p, hsa-miR-3185, hsa-miR-3186-3p, hsa-miR-3186-5p, hsa-miR-3187-3p, hsa-miR-3187-5p, hsa-miR-3188, hsa-miR-3189-3p, hsa-miR-3189-5p, hsa-miR-3190-3p, hsa-miR-3190-5p, hsa-miR-3191-3p, hsa-miR-3191-5p, hsa-miR-3192-3p, hsa-miR-3192-5p, hsa-miR-3193,
hsa-miR-3194-3p, hsa-miR-3194-5p, hsa-miR-3195, hsa-miR-3196, hsa-miR-3197, hsa-miR-3198, hsa-miR-3199, hsa-miR-32-3p, hsa-miR-32-5p, hsa-miR-3200-3p, hsa-miR-3200-5p, hsa-miR-3201, hsa-miR-3202, hsa-miR-320a-3p, hsa-miR-320b, hsa-miR-320c, hsa-miR-320d, hsa-miR-320e, hsa-miR-323a-3p, hsa-miR-323a-5p, hsa-miR-323b-3p, hsa-miR-323b-5p, hsa-miR-324-3p, hsa-miR-324-5p, hsa-miR-325,
hsa-miR-326, hsa-miR-328-3p, hsa-miR-328-5p, hsa-miR-329-3p, hsa-miR-329-5p, hsa-miR-330-3p, hsa-miR-330-5p, hsa-miR-331-3p, hsa-miR-331-5p, hsa-miR-335-3p, hsa-miR-335-5p, hsa-miR-337-3p, hsa-miR-337-5p, hsa-miR-338-3p, hsa-miR-338-5p, hsa-miR-339-3p, hsa-miR-339-5p, hsa-miR-33a-3p, hsa-miR-33a-5p, hsa-miR-33b-3p, hsa-miR-33b-5p, hsa-miR-340-3p, hsa-miR-340-5p, hsa-miR-342-3p, hsa-miR-342-5p,
hsa-miR-345-3p, hsa-miR-345-5p, hsa-miR-346, hsa-miR-34a-3p, hsa-miR-34a-5p, hsa-miR-34b-3p, hsa-miR-34b-5p, hsa-miR-34c-3p, hsa-miR-34c-5p, hsa-miR-3529-3p, hsa-miR-3529-5p, hsa-miR-3605-3p, hsa-miR-3605-5p, hsa-miR-3606-3p, hsa-miR-3606-5p, hsa-miR-3609, hsa-miR-361-3p, hsa-miR-361-5p, hsa-miR-3610, hsa-miR-3611, hsa-miR-3612, hsa-miR-3613-3p, hsa-miR-3613-5p, hsa-miR-3614-3p, hsa-miR-3614-5p,
hsa-miR-3615, hsa-miR-3616-3p, hsa-miR-3616-5p, hsa-miR-3617-3p, hsa-miR-3617-5p, hsa-miR-3618, hsa-miR-3619-3p, hsa-miR-3619-5p, hsa-miR-362-3p, hsa-miR-362-5p, hsa-miR-3620-3p, hsa-miR-3620-5p, hsa-miR-3621, hsa-miR-3622a-3p, hsa-miR-3622a-5p, hsa-miR-3622b-3p, hsa-miR-3622b-5p, hsa-miR-363-3p, hsa-miR-363-5p, hsa-miR-3646, hsa-miR-3648, hsa-miR-3649, hsa-miR-3650, hsa-miR-3651, hsa-miR-3652,
hsa-miR-3654, hsa-miR-3655, hsa-miR-3657, hsa-miR-3658, hsa-miR-3659, hsa-miR-365a-3p, hsa-miR-365a-5p, hsa-miR-365b-3p, hsa-miR-365b-5p, hsa-miR-3660, hsa-miR-3661, hsa-miR-3662, hsa-miR-3663-3p, hsa-miR-3663-5p, hsa-miR-3664-3p, hsa-miR-3664-5p, hsa-miR-3665, hsa-miR-3666, hsa-miR-3667-3p, hsa-miR-3667-5p, hsa-miR-3668, hsa-miR-367-3p, hsa-miR-367-5p, hsa-miR-3670, hsa-miR-3671,
hsa-miR-3672, hsa-miR-3674, hsa-miR-3675-3p, hsa-miR-3675-5p, hsa-miR-3677-3p, hsa-miR-3677-5p, hsa-miR-3678-3p, hsa-miR-3678-5p, hsa-miR-3679-3p, hsa-miR-3679-5p, hsa-miR-3680-3p, hsa-miR-3680-5p, hsa-miR-3681-3p, hsa-miR-3681-5p, hsa-miR-3682-3p, hsa-miR-3682-5p, hsa-miR-3683, hsa-miR-3684, hsa-miR-3685, hsa-miR-3686, hsa-miR-3688-3p, hsa-miR-3688-5p, hsa-miR-3689a-3p, hsa-miR-3689a-5p, hsa-miR-3689b-3p,
hsa-miR-3689b-5p, hsa-miR-3689c, hsa-miR-3689d, hsa-miR-3689e, hsa-miR-3689f, hsa-miR-369-3p, hsa-miR-369-5p, hsa-miR-3690, hsa-miR-3691-3p, hsa-miR-3691-5p, hsa-miR-3692-3p, hsa-miR-3692-5p, hsa-miR-370-3p, hsa-miR-370-5p, hsa-miR-3713, hsa-miR-3714, hsa-miR-371a-3p, hsa-miR-371a-5p, hsa-miR-371b-3p, hsa-miR-371b-5p, hsa-miR-372-3p, hsa-miR-372-5p, hsa-miR-373-3p, hsa-miR-373-5p, hsa-miR-374a-3p,
hsa-miR-374a-5p, hsa-miR-374b-3p, hsa-miR-374b-5p, hsa-miR-374c-3p, hsa-miR-374c-5p, hsa-miR-375-3p, hsa-miR-376a-2-5p, hsa-miR-376a-3p, hsa-miR-376a-5p, hsa-miR-376b-3p, hsa-miR-376b-5p, hsa-miR-376c-3p, hsa-miR-376c-5p, hsa-miR-377-3p, hsa-miR-377-5p, hsa-miR-378a-3p, hsa-miR-378a-5p, hsa-miR-378b, hsa-miR-378c, hsa-miR-378d, hsa-miR-378e, hsa-miR-378f, hsa-miR-378g, hsa-miR-378h, hsa-miR-378i,
hsa-miR-378j, hsa-miR-379-3p, hsa-miR-379-5p, hsa-miR-380-3p, hsa-miR-380-5p, hsa-miR-381-3p, hsa-miR-381-5p, hsa-miR-382-3p, hsa-miR-382-5p, hsa-miR-383-3p, hsa-miR-383-5p, hsa-miR-384, hsa-miR-3907, hsa-miR-3908, hsa-miR-3909, hsa-miR-3910, hsa-miR-3911, hsa-miR-3912-3p, hsa-miR-3912-5p, hsa-miR-3913-3p, hsa-miR-3913-5p, hsa-miR-3914, hsa-miR-3915, hsa-miR-3916, hsa-miR-3917,
hsa-miR-3918, hsa-miR-3919, hsa-miR-3920, hsa-miR-3921, hsa-miR-3922-3p, hsa-miR-3922-5p, hsa-miR-3923, hsa-miR-3924, hsa-miR-3925-3p, hsa-miR-3925-5p, hsa-miR-3926, hsa-miR-3927-3p, hsa-miR-3927-5p, hsa-miR-3928-3p, hsa-miR-3928-5p, hsa-miR-3929, hsa-miR-3934-3p, hsa-miR-3934-5p, hsa-miR-3935, hsa-miR-3936, hsa-miR-3937, hsa-miR-3938, hsa-miR-3939, hsa-miR-3940-3p, hsa-miR-3940-5p,
hsa-miR-3941, hsa-miR-3942-3p, hsa-miR-3942-5p, hsa-miR-3943, hsa-miR-3944-5p, hsa-miR-3945, hsa-miR-3960, hsa-miR-3972, hsa-miR-3973, hsa-miR-3974, hsa-miR-3975, hsa-miR-3976, hsa-miR-3977, hsa-miR-3978, hsa-miR-409-3p, hsa-miR-409-5p, hsa-miR-410-3p, hsa-miR-410-5p, hsa-miR-411-3p, hsa-miR-411-5p, hsa-miR-412-3p, hsa-miR-421, hsa-miR-422a, hsa-miR-423-3p, hsa-miR-423-5p,
hsa-miR-424-3p, hsa-miR-424-5p, hsa-miR-425-3p, hsa-miR-425-5p, hsa-miR-4251, hsa-miR-4252, hsa-miR-4253, hsa-miR-4254, hsa-miR-4255, hsa-miR-4256, hsa-miR-4257, hsa-miR-4258, hsa-miR-4259, hsa-miR-4260, hsa-miR-4261, hsa-miR-4262, hsa-miR-4263, hsa-miR-4264, hsa-miR-4265, hsa-miR-4266, hsa-miR-4267, hsa-miR-4268, hsa-miR-4269, hsa-miR-4270, hsa-miR-4271,
hsa-miR-4272, hsa-miR-4273, hsa-miR-4274, hsa-miR-4275, hsa-miR-4276, hsa-miR-4277, hsa-miR-4278, hsa-miR-4279, hsa-miR-4280, hsa-miR-4281, hsa-miR-4282, hsa-miR-4283, hsa-miR-4284, hsa-miR-4285, hsa-miR-4286, hsa-miR-4287, hsa-miR-4288, hsa-miR-4289, hsa-miR-429, hsa-miR-4290, hsa-miR-4291, hsa-miR-4292, hsa-miR-4293, hsa-miR-4294, hsa-miR-4295,
hsa-miR-4296, hsa-miR-4297, hsa-miR-4298, hsa-miR-4299, hsa-miR-4300, hsa-miR-4301, hsa-miR-4302, hsa-miR-4303, hsa-miR-4304, hsa-miR-4305, hsa-miR-4306, hsa-miR-4307, hsa-miR-4308, hsa-miR-4309, hsa-miR-431-3p, hsa-miR-431-5p, hsa-miR-4310, hsa-miR-4311, hsa-miR-4312, hsa-miR-4313, hsa-miR-4314, hsa-miR-4315, hsa-miR-4316, hsa-miR-4317, hsa-miR-4318,
hsa-miR-4319, hsa-miR-432-3p, hsa-miR-432-5p, hsa-miR-4320, hsa-miR-4321, hsa-miR-4322, hsa-miR-4323, hsa-miR-4324, hsa-miR-4325, hsa-miR-4326, hsa-miR-4327, hsa-miR-4328, hsa-miR-4329, hsa-miR-433-3p, hsa-miR-433-5p, hsa-miR-4330, hsa-miR-4418, hsa-miR-4420, hsa-miR-4421, hsa-miR-4422, hsa-miR-4423-3p, hsa-miR-4423-5p, hsa-miR-4424, hsa-miR-4425, hsa-miR-4426,
hsa-miR-4427, hsa-miR-4428, hsa-miR-4429, hsa-miR-4430, hsa-miR-4431, hsa-miR-4432, hsa-miR-4433a-3p, hsa-miR-4433a-5p, hsa-miR-4433b-3p, hsa-miR-4433b-5p, hsa-miR-4434, hsa-miR-4435, hsa-miR-4436a, hsa-miR-4436b-3p, hsa-miR-4436b-5p, hsa-miR-4437, hsa-miR-4438, hsa-miR-4439, hsa-miR-4440, hsa-miR-4441, hsa-miR-4442, hsa-miR-4443, hsa-miR-4444, hsa-miR-4445-3p, hsa-miR-4445-5p,
hsa-miR-4446-3p, hsa-miR-4446-5p, hsa-miR-4447, hsa-miR-4448, hsa-miR-4449, hsa-miR-4450, hsa-miR-4451, hsa-miR-4452, hsa-miR-4453, hsa-miR-4454, hsa-miR-4455, hsa-miR-4456, hsa-miR-4457, hsa-miR-4458, hsa-miR-4460, hsa-miR-4462, hsa-miR-4463, hsa-miR-4464, hsa-miR-4465, hsa-miR-4466, hsa-miR-4467, hsa-miR-4468, hsa-miR-4469, hsa-miR-4470, hsa-miR-4471,
hsa-miR-4472, hsa-miR-4473, hsa-miR-4474-3p, hsa-miR-4474-5p, hsa-miR-4475, hsa-miR-4476, hsa-miR-4477a, hsa-miR-4477b, hsa-miR-4478, hsa-miR-4479, hsa-miR-448, hsa-miR-4480, hsa-miR-4481, hsa-miR-4482-3p, hsa-miR-4482-5p, hsa-miR-4483, hsa-miR-4484, hsa-miR-4485-3p, hsa-miR-4485-5p, hsa-miR-4486, hsa-miR-4487, hsa-miR-4488, hsa-miR-4489, hsa-miR-4490, hsa-miR-4491,
hsa-miR-4492, hsa-miR-4493, hsa-miR-4494, hsa-miR-4495, hsa-miR-4496, hsa-miR-4497, hsa-miR-4498, hsa-miR-4499, hsa-miR-449a, hsa-miR-449b-3p, hsa-miR-449b-5p, hsa-miR-449c-3p, hsa-miR-449c-5p, hsa-miR-4500, hsa-miR-4501, hsa-miR-4502, hsa-miR-4503, hsa-miR-4504, hsa-miR-4505, hsa-miR-4506, hsa-miR-4507, hsa-miR-4508, hsa-miR-4509, hsa-miR-450a-1-3p, hsa-miR-450a-2-3p,
hsa-miR-450a-5p, hsa-miR-450b-3p, hsa-miR-450b-5p, hsa-miR-4510, hsa-miR-4511, hsa-miR-4512, hsa-miR-4513, hsa-miR-4514, hsa-miR-4515, hsa-miR-4516, hsa-miR-4517, hsa-miR-4518, hsa-miR-4519, hsa-miR-451a, hsa-miR-451b, hsa-miR-452-3p, hsa-miR-452-5p, hsa-miR-4520-2-3p, hsa-miR-4520-3p, hsa-miR-4520-5p, hsa-miR-4521, hsa-miR-4522, hsa-miR-4523, hsa-miR-4524a-3p, hsa-miR-4524a-5p,
hsa-miR-4524b-3p, hsa-miR-4524b-5p, hsa-miR-4525, hsa-miR-4526, hsa-miR-4527, hsa-miR-4528, hsa-miR-4529-3p, hsa-miR-4529-5p, hsa-miR-4530, hsa-miR-4531, hsa-miR-4533, hsa-miR-4534, hsa-miR-4535, hsa-miR-4536-3p, hsa-miR-4536-5p, hsa-miR-4537, hsa-miR-4538, hsa-miR-4539, hsa-miR-454-3p, hsa-miR-454-5p, hsa-miR-4540, hsa-miR-455-3p, hsa-miR-455-5p, hsa-miR-4632-3p, hsa-miR-4632-5p,
hsa-miR-4633-3p, hsa-miR-4633-5p, hsa-miR-4634, hsa-miR-4635, hsa-miR-4636, hsa-miR-4637, hsa-miR-4638-3p, hsa-miR-4638-5p, hsa-miR-4639-3p, hsa-miR-4639-5p, hsa-miR-4640-3p, hsa-miR-4640-5p, hsa-miR-4641, hsa-miR-4642, hsa-miR-4643, hsa-miR-4644, hsa-miR-4645-3p, hsa-miR-4645-5p, hsa-miR-4646-3p, hsa-miR-4646-5p, hsa-miR-4647, hsa-miR-4648, hsa-miR-4649-3p, hsa-miR-4649-5p, hsa-miR-4650-3p,
hsa-miR-4650-5p, hsa-miR-4651, hsa-miR-4652-3p, hsa-miR-4652-5p, hsa-miR-4653-3p, hsa-miR-4653-5p, hsa-miR-4654, hsa-miR-4655-3p, hsa-miR-4655-5p, hsa-miR-4656, hsa-miR-4657, hsa-miR-4658, hsa-miR-4659a-3p, hsa-miR-4659a-5p, hsa-miR-4659b-3p, hsa-miR-4659b-5p, hsa-miR-466, hsa-miR-4660, hsa-miR-4661-3p, hsa-miR-4661-5p, hsa-miR-4662a-3p, hsa-miR-4662a-5p, hsa-miR-4662b, hsa-miR-4663, hsa-miR-4664-3p,
hsa-miR-4664-5p, hsa-miR-4665-3p, hsa-miR-4665-5p, hsa-miR-4666a-3p, hsa-miR-4666a-5p, hsa-miR-4666b, hsa-miR-4667-3p, hsa-miR-4667-5p, hsa-miR-4668-3p, hsa-miR-4668-5p, hsa-miR-4669, hsa-miR-4670-3p, hsa-miR-4670-5p, hsa-miR-4671-3p, hsa-miR-4671-5p, hsa-miR-4672, hsa-miR-4673, hsa-miR-4674, hsa-miR-4675, hsa-miR-4676-3p, hsa-miR-4676-5p, hsa-miR-4677-3p, hsa-miR-4677-5p, hsa-miR-4678, hsa-miR-4679,
hsa-miR-4680-3p, hsa-miR-4680-5p, hsa-miR-4681, hsa-miR-4682, hsa-miR-4683, hsa-miR-4684-3p, hsa-miR-4684-5p, hsa-miR-4685-3p, hsa-miR-4685-5p, hsa-miR-4686, hsa-miR-4687-3p, hsa-miR-4687-5p, hsa-miR-4688, hsa-miR-4689, hsa-miR-4690-3p, hsa-miR-4690-5p, hsa-miR-4691-3p, hsa-miR-4691-5p, hsa-miR-4692, hsa-miR-4693-3p, hsa-miR-4693-5p, hsa-miR-4694-3p, hsa-miR-4694-5p, hsa-miR-4695-3p, hsa-miR-4695-5p,
hsa-miR-4696, hsa-miR-4697-3p, hsa-miR-4697-5p, hsa-miR-4698, hsa-miR-4699-3p, hsa-miR-4699-5p, hsa-miR-4700-3p, hsa-miR-4700-5p, hsa-miR-4701-3p, hsa-miR-4701-5p, hsa-miR-4703-3p, hsa-miR-4703-5p, hsa-miR-4704-3p, hsa-miR-4704-5p, hsa-miR-4705, hsa-miR-4706, hsa-miR-4707-3p, hsa-miR-4707-5p, hsa-miR-4708-3p, hsa-miR-4708-5p, hsa-miR-4709-3p, hsa-miR-4709-5p, hsa-miR-4710, hsa-miR-4711-3p, hsa-miR-4711-5p,
hsa-miR-4712-3p, hsa-miR-4712-5p, hsa-miR-4713-3p, hsa-miR-4713-5p, hsa-miR-4714-3p, hsa-miR-4714-5p, hsa-miR-4715-3p, hsa-miR-4715-5p, hsa-miR-4716-3p, hsa-miR-4716-5p, hsa-miR-4717-3p, hsa-miR-4717-5p, hsa-miR-4718, hsa-miR-4719, hsa-miR-4720-3p, hsa-miR-4720-5p, hsa-miR-4721, hsa-miR-4722-3p, hsa-miR-4722-5p, hsa-miR-4723-3p, hsa-miR-4723-5p, hsa-miR-4724-3p, hsa-miR-4724-5p, hsa-miR-4725-3p, hsa-miR-4725-5p
